# glycoside catabolic process

Organism: Mus musculus
Source: Gene Ontology annotations
Aspect: biological process
Evidence codes: IBA biological aspect of ancestor; IEA electronic annotation; ISO sequence orthology

The chemical reactions and pathways resulting in the breakdown of glycosides, compounds in which a glycosyl group is substituted into a hydroxyl, thiol or selenol group in another compound.

Genes annotated directly (5):
- Fuca2 (fucosidase, alpha-L- 2, plasma): involved in, IBA; IEA; ISO
- Gba2 (glucosidase beta 2): involved in, IEA; ISO
- Fuca1 (fucosidase, alpha-L- 1, tissue): involved in, IBA; IEA; ISO
- Gla (galactosidase, alpha): involved in, IBA
- Naga (N-acetyl galactosaminidase, alpha): involved in, IBA

Further genes annotated to more specific terms (1):
Gba1

Identifier: GO:0016139
Synonyms: glycoside breakdown; glycoside catabolism; glycoside degradation; O-glycoside breakdown; O-glycoside catabolic process; O-glycoside catabolism
Parent terms: is a glycoside metabolic process; is a glycosyl compound catabolic process
Child terms with annotated genes: beta-glucoside catabolic process (1)
